Organism: Homo sapiens
Source: miEAA, TAM Function precursor

microRNAs (26):
hsa-mir-19a, hsa-mir-7-2, hsa-mir-196a-2, hsa-mir-221, hsa-mir-7-1, hsa-mir-26a-1, hsa-mir-19b-1, hsa-mir-92a-1, hsa-mir-181b-1, hsa-mir-19b-2, hsa-mir-20a, hsa-mir-222, hsa-mir-92a-2, hsa-mir-196a-1, hsa-mir-205, hsa-mir-7-3, hsa-mir-26a-2, hsa-mir-141, hsa-mir-143, hsa-mir-184, hsa-mir-18a, hsa-mir-155, hsa-mir-17, hsa-mir-181b-2, hsa-mir-214,
hsa-mir-331

microRNA set: Regulation of Akt Pathway
